# MST4

Organism: Homo sapiens
Source: Harmonizome dataset Kinase Library Serine Threonine Kinome Atlas
Set type: kinase
Association: substrate-kinase associations from high-thorughput phosphoproteomics data
Measurement: protein phosphorylation by PSPA

serine/threonine protein kinase 26. The product of this gene is a member of the GCK group III family of kinases, which are a subset of the Ste20-like kinases. The encoded protein contains an amino-terminal kinase domain, and a carboxy-terminal regulatory domain that mediates homodimerization. The protein kinase localizes to the Golgi apparatus and is specifically activated by binding to the Golgi matrix protein GM130. It is also cleaved by caspase-3 in vitro, and may function in the apoptotic pathway. Several alternatively spliced transcript variants of this gene have been described, but the full-length nature of some of these variants has not been determined. [provided by RefSeq, Jul 2008] (NCBI Entrez Gene Database, 51765)

Genes (100):
- MAST4 (microtubule associated serine/threonine kinase family member 4)
- H2BC3 (H2B clustered histone 3)
- MARCKSL1 (MARCKS like 1)
- MRE11 (MRE11 double strand break repair nuclease)
- RALGAPA2 (Ral GTPase activating protein catalytic subunit alpha 2)
- PLXNB1 (plexin B1)
- RPP38 (ribonuclease P/MRP subunit p38)
- HEXIM1 (HEXIM P-TEFb complex subunit 1)
- VDR (vitamin D receptor)
- RRAD (RRAD, Ras related glycolysis inhibitor and calcium channel regulator)
- BTK (Bruton tyrosine kinase)
- TACC2 (transforming acidic coiled-coil containing protein 2)
- EIF4G1 (eukaryotic translation initiation factor 4 gamma 1)
- TJP3 (tight junction protein 3)
- DDX54 (DEAD-box helicase 54)
- FTSJ3 (FtsJ RNA 2'-O-methyltransferase 3)
- MYL9 (myosin light chain 9)
- LARP4B (La ribonucleoprotein 4B)
- ATG16L2 (autophagy related 16 like 2)
- UBE2O (ubiquitin conjugating enzyme E2 O)
- KIF2C (kinesin family member 2C)
- KIF27 (kinesin family member 27)
- ATP8B1 (ATPase phospholipid transporting 8B1)
- FBXW7 (F-box and WD repeat domain containing 7)
- EGFR (epidermal growth factor receptor)
- POLA1 (DNA polymerase alpha 1, catalytic subunit)
- PLCB2 (phospholipase C beta 2)
- SLC12A5 (solute carrier family 12 member 5)
- MSH6 (mutS homolog 6)
- GATA1 (GATA binding protein 1)
- STK39 (serine/threonine kinase 39)
- MTF2 (metal response element binding transcription factor 2)
- TRPC1 (transient receptor potential cation channel subfamily C member 1)
- CEP170B (centrosomal protein 170B)
- MDC1 (mediator of DNA damage checkpoint 1)
- ELFN1 (extracellular leucine rich repeat and fibronectin type III domain containing 1)
- CREBZF (CREB/ATF bZIP transcription factor)
- PLEKHA5 (pleckstrin homology domain containing A5)
- GPATCH8 (G-patch domain containing 8)
- SEPTIN2 (septin 2)
- RBM17 (RNA binding motif protein 17)
- SOX9 (SRY-box transcription factor 9)
- SRSF2 (serine and arginine rich splicing factor 2)
- P2RY2 (purinergic receptor P2Y2)
- ZDHHC18 (zDHHC palmitoyltransferase 18)
- MPRIP (myosin phosphatase Rho interacting protein)
- BICD1 (BICD cargo adaptor 1)
- MAPKAP1 (MAPK associated protein 1)
- TACSTD2 (tumor associated calcium signal transducer 2)
- ACAP1 (ArfGAP with coiled-coil, ankyrin repeat and PH domains 1)
- TCOF1 (treacle ribosome biogenesis factor 1)
- FAM219A (family with sequence similarity 219 member A)
- AEBP2 (AE binding protein 2)
- PHF2 (PHD finger protein 2)
- PEBP1 (phosphatidylethanolamine binding protein 1)
- TMEM131L (transmembrane 131 like)
- PFKP (phosphofructokinase, platelet)
- SLC6A15 (solute carrier family 6 member 15)
- PDXDC1 (pyridoxal dependent decarboxylase domain containing 1)
- AQP9 (aquaporin 9)
- MAP3K11 (mitogen-activated protein kinase kinase kinase 11)
- SCARF2 (scavenger receptor class F member 2)
- MAP7 (microtubule associated protein 7)
- FGF1 (fibroblast growth factor 1)
- SRBD1 (S1 RNA binding domain 1)
- FHOD1 (formin homology 2 domain containing 1)
- SYT6 (synaptotagmin 6)
- ILF3 (interleukin enhancer binding factor 3)
- SERF2 (small EDRK-rich factor 2)
- RAPGEF2 (Rap guanine nucleotide exchange factor 2)
- WDR11 (WD repeat domain 11)
- NSD2 (nuclear receptor binding SET domain protein 2)
- CYTH2 (cytohesin 2)
- KLC4 (kinesin light chain 4)
- RAB40C (RAB40C, member RAS oncogene family)
- ATOSB (atos homolog B)
- NOP56 (NOP56 ribonucleoprotein)
- LIMK2 (LIM domain kinase 2)
- KCNH2 (potassium voltage-gated channel subfamily H member 2)
- PTPN6 (protein tyrosine phosphatase non-receptor type 6)
- GMIP (GEM interacting protein)
- RALB (RAS like proto-oncogene B)
- RALA (RAS like proto-oncogene A)
- TTF1 (transcription termination factor 1)
- BRAF (B-Raf proto-oncogene, serine/threonine kinase)
- NOLC1 (nucleolar and coiled-body phosphoprotein 1)
- TSN (translin)
- IFI16 (interferon gamma inducible protein 16)
- INCENP (inner centromere protein)
- ARHGAP21 (Rho GTPase activating protein 21)
- MARCKS (myristoylated alanine rich protein kinase C substrate)
- COIL (coilin)
- EDNRA (endothelin receptor type A)
- NUFIP2 (nuclear FMR1 interacting protein 2)
- REV3L (REV3 like, DNA directed polymerase zeta catalytic subunit)
- NSD1 (nuclear receptor binding SET domain protein 1)
- PITPNB (phosphatidylinositol transfer protein beta)
- MTCL2 (microtubule crosslinking factor 2)
- NAV3 (neuron navigator 3)
- GRM7 (glutamate metabotropic receptor 7)
